TRIM34
Homo sapiens, miEAA, NPInter mature

microRNAs (22):
- hsa-miR-1245a
- hsa-miR-128-3p
- hsa-miR-150-3p
- hsa-miR-205-3p
- hsa-miR-27a-3p
- hsa-miR-27b-3p
- hsa-miR-30a-3p
- hsa-miR-30d-3p
- hsa-miR-30e-3p
- hsa-miR-3148
- hsa-miR-331-3p
- hsa-miR-4251
- hsa-miR-433-3p
- hsa-miR-466
- hsa-miR-539-5p
- hsa-miR-548l
- hsa-miR-570-3p
- hsa-miR-605-5p
- hsa-miR-633
- hsa-miR-664a-3p
- hsa-miR-873-5p
- hsa-miR-96-3p
